Organism: Mus musculus
Source: miEAA, NPInter mature

microRNAs (2):
- mmu-miR-7a-5p
- mmu-miR-7b-5p

microRNA set: NONMMUG002011
